Set: PBMC-L2-Conventional Dendritic Cell 1
Species: Homo sapiens
Database: Enrichr library Azimuth 2023
Set type: marker genes of a cell type
Resource: https://azimuth.hubmapconsortium.org/

Genes (9):
- C1orf54 (chromosome 1 open reading frame 54)
- CADM1 (cell adhesion molecule 1)
- CLNK (cytokine dependent hematopoietic cell linker)
- DNASE1L3 (deoxyribonuclease 1L3)
- ENPP1 (ectonucleotide pyrophosphatase/phosphodiesterase 1)
- FLT3 (fms related receptor tyrosine kinase 3)
- IDO1 (indoleamine 2,3-dioxygenase 1)
- NDRG2 (NDRG family member 2)
- XCR1 (X-C motif chemokine receptor 1)
